Organism: Homo sapiens
Source: GenCC gene-disease validity submissions

Genes (1):
- HBB (hemoglobin subunit beta): supportive (autosomal recessive, Orphanet) PMID:21886666

Disease: beta-thalassemia intermedia
Identifier: MONDO:0016487
